# HDAC4 (Histone deacetylase 4)

Organism: Drosophila melanogaster
Source: GTRD 18.06
Method: at least one ChIP-seq meta-cluster of the factor in the promoter, -1000 to +100 bp from the transcription start site

Bound genes (840):
Atf3, CycE, Syn2, gish, Fatp1, lbl, CG3589, CtsL4, Usp10, bowl, Cbp20, CG7289, ey, Mct1, CG18343, FBgn0262511, CG2126, Ptp99A, DIP-eta, lncRNA:CR44945, Lsm12a, moody, asRNA:CR45804, bif, ssx,
pyd, aralar1, lbe, mura, bol, Ptr, lncRNA:CR45267, Tdg, CG15247, Exd2, CG43367, CG9876, mof, CG33155, CG46311, CG8043, daed, CG17544, CG4293, CG11444, FBgn0261014, yata, CG12708, sdt, elB,
B-H2, CG12177, asRNA:CR46096, Alp12, bi, CG34290, lncRNA:CR45658, RasGAP1, Rab23, Gmap, CG43346, CG11127, RhoGEF3, Pgls, mei-9, Srp54k, TyrRS, org-1, mRpS26, snoRNA:Psi28S-3308, Kr-h1, ntc, slp1, Dys, Prps,
Gmppa, NimC4, cv-2, hbn, Rfx, dre4, Mec2, CG31174, CG4328, Pbp95, FBgn0038639, disco-r, bel, RhoGAP5A, Ip6k, B-H1, hppy, RhoGAP100F, Sp1, MED15, Xrp1, dnc, lncRNA:CR43704, IFT43, Chchd2,
CG10738, Mvb12, Bap170, Fmo-2, Ser, CG4629, pico, rhea, red, srl, unpg, kirre, lncRNA:CR43130, CG15891, CG13344, asRNA:CR46005, TfAP-2, HtrA2, CG14903, CG2924, Poxn, tey, Edem1, FBgn0039177, trh,
CG8230, SNF4Agamma, CG43740, Sox102F, CG12096, CG5003, CG7914, sr, Rab3GAP1, CG10274, cib, lili, lncRNA:CR43492, CG34417, Hrb27C, lncRNA:CR45610, Pde11, CG31224, Fkbp14, sesB, CG17327, qless, asRNA:bsAS, dpr4, Vlet,
CG14989, betaTub97EF, Pde8, fry, Hexo2, amrt, CG11755, lncRNA:CR42651, brat, lncRNA:CR44766, CG13775, vnd, CG15696, FeCH, CG13293, IntS10, CG14414, Nop60B, CG11562, lncRNA:CR44318, CG17646, Ciao1, ZnT41F, Ubx, CG11655,
Ddrgk1, vvl, CG15646, Arts, CG4291, fd96Cb, trv, IP3K1, ind, bbg, SelT, CG8414, CG7382, exex, Kpc1, Rcc1, mir-2c, Lim1, Vmat, ems, Set8, slp2, lncRNA:CR44593, rib, Rho1,
Rbp6, so, fd102C, lncRNA:CR45793, FBgn0035707, CG44286, RpS2, CRIF, mam, PIG-L, mir-1000, sens-2, frtz, dpr3, Plzf, dpr6, scf, CG31431, Alms1a, Pax, kek2, opa, Vps16B, shn, CG42353,
ham, E2f1, CG3358, CG13949, lncRNA:CR42794, CG7997, scramb1, Bx, FBgn0028993, Gen, pnt, CG31886, CG42726, erm, Mtl, M1BP, CG7896, CG9331, sim, tsh, tef, Hmgs, twz, Axn, FBgn0284250,
RpL13, prage, otp, CG32814, bsh, CG31220, byn, Dr, Cht7, MFS3, CG2116, CtsB, Dscam1, gce, rept, zpg, fz4, CG3356, Fbxl4, CG3625, CG42727, mspo, Scr, CG8314, zld,
gsb, CG13698, CG11638, Dll, fax, svp, eys, ZnT77C, Teh1, Cpsf160, Dph2, aos, nub, CG14693, Samtor, nebu, DZIP1, bip1, gl, Aplip1, bcn92, CG34367, repo, CadN, CG4297,
Mccc2, cue, eve, Cen, CG10669, CG3021, CG31145, CG44242, Polr2J, CG34377, toy, CG3652, Sobp, CG1354, Sirt2, lncRNA:CR45582, CG14971, lncRNA:CR43431, Ubi-p63E, MCPH1, Gbeta5, Six4, CG11596, COX7CL, CG16717,
LysX, jet, CG9410, Sk2, Fhos, lncRNA:CR33987, Doc1, magu, CG13287, CG11085, Nup62, pes, CG11710, east, botv, hh, lute, wek, COX7C, Ssl1, lncRNA:CR44810, CG17065, alc, CG9626, Jheh1,
Prosbeta2, CG32264, twi, PLCXD, CG9213, mRpL21, CG4766, msps, numb, salm, CG12608, SoxN, mir-994, lncRNA:CR43280, CG3815, NaCP60E, sano, psidin, CG8067, eg, Bap111, Vsx2, Pur-alpha, CG32679, IFT20,
COX7AL2, mid, jb, mir-972, CG4360, Exn, pb, Su(z)2, Dlip2, mir-13b-1, grim, odd, sick, CrebB, CG17896, CG11050, CG7518, lncRNA:CR45602, lncRNA:CR42549, Lipt1, lncRNA:CR44458, Rlip, noc, acj6, CG11902,
Rtnl1, CG9743, CG6425, Usp39, E5, Pms2, Ctf4, sbr, Coq8, CG5281, spn-D, crm, CycH, TyrRS-m, Gbs-70E, Peritrophin-A, CG10802, Polr3D, caup, mub, dsx, MICU3, p38a, Dic1, Naxe,
tko, CG31125, disco, vig, mRpL38, Octalpha2R, mip130, COX4L, CG42741, gt, Rx, CG7785, bs, Dref, lncRNA:CR44905, ds, CG13192, ph-d, CG7512, lncRNA:CR32111, Awh, CG13996, dpr16, Trxr1, CG7497,
fw, Ptpmeg2, CG17754, bab2, lncRNA:CR46336, Gdap2, Cpr, sob, RhoGAP16F, Pgm1, ap, dpr18, FASN1, pdm2, Fer1, mRpL53, Dscam4, CG42788, CG42837, Dph5, mRpL32, CG5757, CG13101, Drgx, aPKC,
CG5151, CG18262, lncRNA:CR45901, CG43345, mirr, Ama, lncRNA:CR44997, CG6178, AQP, CG6040, CG42542, Brms1, FBgn0037636, CG10435, cad, upd2, Tcs4, Tfb5, mir-13a, CG8520, sn, Psa, mbm, btd, Ipk2,
CG5989, aph-1, FBgn0040237, CG8060, Appl, dati, CG31140, cnc, Blos2, CstF64, tth, bru3, lncRNA:iab8, Adar, ec, Serinc, Ets65A, CG14573, CG3097, ph-p, Abd-B, nAChRalpha3, mAcon1, GlcT, eyg,
Men-b, CG3430, yin, Fife, vg, salr, CG13085, Act5C, lncRNA:CR45717, Hers, JMJD7, kn, Tango2, CG17807, sicily, lncRNA:CR45668, Taf8, CG11674, Gdi, PheRS-m, CG5611, SCAP, Targ1, CalpC, lncRNA:CR44587,
lncRNA:CR45465, CG1628, CG7766, FBgn0038035, Dhpr, comm, asRNA:CR45621, CG8237, ss, Ccp84Af, Toll-6, Mic26-27, sut1, Sesn, fd59A, CG8728, OtopLa, Phyhd1, out, Srpk79D, mir-9377, en, CG11696, CG17778, Tpst,
tzn, peb, lncRNA:CR44334, Hey, mir-1008, CG11999, CG14194, Nulp1, hkb, Snm1, obst-A, Hex-A, wg, lncRNA:CR45347, Ance-5, mthl5, Kah, RhoU, CG33453, rempA, srp, TTLL15, asRNA:CR44429, CG8086, Svil,
muskelin, KrT95D, Rbp, CG15536, shakB, cyr, croc, Ldh, CG14568, larp, Sox21a, inv, chrb, SsRbeta, RpS5a, lncRNA:CR43498, Sox21b, brp, Mlh1, Dfd, caly, PHDP, HLH3B, Fmr1, wrd,
CG5098, tRNA:iMet-CAT-1-4, CG7990, mab-21, l(3)neo38, CG8788, HGTX, fkh, CG34404, Mnr, CG34217, lncRNA:CR44568, CG15312, CG16935, Sardh, asRNA:CR43809, Targ2, mRpL11, lncRNA:CR44585, cmpy, Chro, CG6184, CG5292, CG15019, skl,
CG15117, CG31917, MED22, tio, CG32107, Mtmr6, CG15347, lncRNA:CR44567, snoRNA:Psi18S-110, lncRNA:CR44499, dysf, FBgn0259700, eya, Vsp37A, CG9967, mRpS7, CG6083, sni, l(1)G0320, al, wech, grn, CG2921, CG33158, HPS1,
CG10747, CG5742, CG45075, Lrr47, HLH54F, CG9917, Tm1, lncRNA:CR43126, CG7420, N, dpp, lncRNA:CR44933, ras, lncRNA:CR44016, jing, SP1173, CG5510, Hph, Gapdh1, lncRNA:CR46004, CG6321, lncRNA:CR44918, CG43867, prd, Mettl4,
lncRNA:CR45910, asRNA:CR44866, faf, sw, rdgA, CG14053, TP53INP, bap, Doc2, run, CG15892, Vsx1, Sdb, Qsox1, CG8128, PICK1, abd-A, mdy, Rilpl, H15, Lmx1a, D, Snx21, CG18528, slv,
CG2811, CG7101, Poxm, CG2082, ara, lncRNA:CR44917, Spase12, cold, lncRNA:CR43650, Tak1, CG9147, VhaPPA1-1, Gad1, Tti1, CysRS-m, Asx, aay, oys, CG30379, Ptx1, BubR1, mRpL1, tRNA:iMet-CAT-1-5, Hmx, CG1637,
Cln7, CG6465, CG1607, Imp, sea, CG1544, eIF2Bgamma, CG43658, oc, f-cup, mtm, mir-2501, CG6761, RpL19, CG44194, Asator, RabGGTa, smash, SMC5, lncRNA:CR43958, CG13365, CG13894, kon, CG10804, CG5674,
Lapsyn, CG9815, PIG-F, AGO1, unc-104, lncRNA:CR44498, pnr, fne, lab, lncRNA:CR43801, CG12395, CG11426, CG33298, mRpL23, CG6282, kug, C15, Dhod, htk, CG2930, CG7208, CG34117, CG46307, beg, Nlg3,
Lim3, lin-28, Vps52, CG3698, CG12643, nerfin-2, hth, AP-1-2beta, H2.0, Ubc2, Kdm4B, tll, CG2617, kraken, Optix, CG12818, Dbx, Glo1, tup, Cka, klu, asRNA:CR44996, lncRNA:CR31386, lncRNA:CR44032, CG8010,
rictor, Gsc, CG33792, Ctu1, CG14860, Osi24, Doc3, CG9760, unc-4, dar1, mir-4973, scramb2, Nhe2, CG34353, CG6051
